Compounds and their targets, Probes & Drugs
Organism: Homo sapiens
Each line gives the genes, then the name.

TUBB5 (covalent; biochemical pActivity 5.98) -> PD168547
TUBB5 (covalent; biochemical pActivity 6.0) -> PD168550
TUBB5 (covalent; biochemical pActivity 6.06) -> PD168548
TUBB5 (covalent; biochemical pActivity 6.09) -> PD168559
TUBB5 (covalent; biochemical pActivity 6.16) -> PD168540
TUBB5 (covalent; biochemical pActivity 6.23) -> PD168538
TUBB5 (covalent; biochemical pActivity 6.34) -> PD168549
TUBB5 (covalent; biochemical pActivity 7.26) -> PD168560
TUBB5 (covalent; biochemical pActivity 7.3) -> PD168561
TUBB5 (covalent; biochemical pActivity 7.7) -> PD168562
TUBB5 (inhibitor); TUBA4A (inhibitor) -> vincristine
TUBB5 (inhibitor; biochemical pActivity 5.19; cellular pActivity 5.7) -> ELEUTHEROBIN
TUF1 (inhibitor; drug target) -> LFF-571
TXK (inhibitor; biochemical pActivity 9.08); ITK (inhibitor; biochemical pActivity 9.74); JAK3 (inhibitor; biochemical pActivity 9.28) -> modzatinib
TXN (biochemical pActivity 5.0) -> KEA1-97
TXN (inhibitor; covalent); PRDX4 (inhibitor; covalent); GLRX (inhibitor; covalent) -> dimesna disulfide
TXNII (substrate; covalent) -> Trypanothione
TXNRD1 (binding agent; biochemical pActivity 5.1) -> TrxR1 inhibitor 6a
TXNRD1 (biochemical pActivity 5.5) -> PD174494
TXNRD1 (biochemical pActivity 5.53; cellular pActivity 5.87); TXNRD2 (biochemical pActivity 5.53; cellular pActivity 5.87); TXNRD3 (biochemical pActivity 5.53; cellular pActivity 5.87) -> CAY10706
TXNRD1 (biochemical pActivity 5.69); TXNRD2 (biochemical pActivity 5.69); TXNRD3 (biochemical pActivity 5.69) -> Palmarumycin derivative 1
TXNRD1 (biochemical pActivity 5.99) -> Butaselen
TXNRD1 (biochemical pActivity 6.02; cellular pActivity 5.14) -> DVD-445
TXNRD1 (covalent) -> PD170172
TXNRD1 (covalent) -> PD170174
TXNRD1 (covalent) -> PD170176
TXNRD1 (covalent; biochemical pActivity 5.24) -> PD170192
TXNRD1 (covalent; biochemical pActivity 5.32) -> PD170178
TXNRD1 (covalent; biochemical pActivity 5.46) -> PD170180
TXNRD1 (covalent; biochemical pActivity 5.48) -> PD170190
TXNRD1 (covalent; biochemical pActivity 5.58) -> Withangulatin A
TXNRD1 (covalent; biochemical pActivity 5.63) -> PD170184
TXNRD1 (covalent; biochemical pActivity 5.63) -> PD170232
TXNRD1 (covalent; biochemical pActivity 5.64) -> PD170182
TXNRD1 (covalent; biochemical pActivity 5.71) -> PD170220
TXNRD1 (covalent; biochemical pActivity 5.84) -> PD170200
TXNRD1 (covalent; biochemical pActivity 5.86) -> PD170216
TXNRD1 (covalent; biochemical pActivity 5.88) -> PD170188
TXNRD1 (covalent; biochemical pActivity 5.88) -> PD170236
TXNRD1 (covalent; biochemical pActivity 5.93) -> PD170224
